# epilepsy, childhood absence, susceptibility to, 6

Organism: Homo sapiens
Source: GenCC gene-disease validity submissions

Genes (1):
- CACNA1H (calcium voltage-gated channel subunit alpha1 H): limited (autosomal dominant, Labcorp Genetics (formerly Invitae)) PMID:12891677 PMID:14631046; limited (autosomal dominant, G2P)

Identifier: MONDO:0012763
